# negative regulation of potassium ion transmembrane transport

Organism: Homo sapiens
Source: Harmonizome dataset GO Biological Process Annotations
Set type: biological process
Association: gene-biological process associations from curated gene annotations
Measurement: association by literature curation

Any process that stops, prevents or reduces the frequency, rate or extent of potassium ion transmembrane transport. (Gene Ontology, GO_1901380)

Genes (14):
ACTN2, ANK3, CAB39, CASQ2, CAV1, CAV3, KCNE5, KCNH2, KCNRG, KEL, NEDD4L, OXSR1, RNF207, STK39

Link: http://amigo.geneontology.org/amigo/term/GO:1901380
